Organism: Caenorhabditis elegans
Source: Alliance of Genome Resources disease annotations
Evidence codes: IEA electronic annotation

Associated genes (23):
- cyp-44A1 (putative cytochrome P450 CYP44): implicated via orthology, IEA based on CYP24A1 (Hsa)
- F56A4.3 (GST N-terminal domain-containing protein): implicated via orthology, IEA based on GSTP1 (Hsa)
- F56A4.4 (GST N-terminal domain-containing protein): implicated via orthology, IEA based on GSTP1 (Hsa)
- gpx-3 (Glutathione peroxidase 3): marker via orthology, IEA based on GPX2 (Hsa), GPX3 (Hsa)
- gpx-4 (Glutathione peroxidase): marker via orthology, IEA based on GPX3 (Hsa)
- gpx-5 (Glutathione peroxidase): marker via orthology, IEA based on GPX3 (Hsa)
- gst-1 (Glutathione S-transferase P): implicated via orthology, IEA based on GSTP1 (Hsa)
- gst-10 (Glutathione S-transferase P 10;glutathione transferase): implicated via orthology, IEA based on GSTP1 (Hsa); IEA based on GSTM1 (Hsa)
- gst-23 (Glutathione S-transferase): implicated via orthology, IEA based on GSTP1 (Hsa); IEA based on GSTM1 (Hsa)
- gst-25 (Glutathione S-transferase): implicated via orthology, IEA based on GSTP1 (Hsa)
- gst-41 (glutathione transferase): implicated via orthology, IEA based on GSTP1 (Hsa)
- jnk-1 (Stress-activated protein kinase jnk-1): implicated via orthology, IEA based on MAPK8 (Hsa)
- jun-1 (BZIP domain-containing protein;Transcription factor jun-1): marker via orthology, IEA based on JUN (Hsa)
- lin-45 (Raf homolog serine/threonine-protein kinase): marker via orthology, IEA based on RAF1 (Hsa)
- mes-2 (Histone-lysine N-methyltransferase mes-2): marker via orthology, IEA based on EZH2 (Hsa)
- ptc-1 (Protein patched homolog 1;SSD domain-containing protein): marker via orthology, IEA based on PTCH1 (Hsa)
- ptc-3 (Protein patched homolog 3): marker via orthology, IEA based on PTCH1 (Hsa)
- R09H10.3 (putative 5-hydroxyisourate hydrolase R09H10.3): marker via orthology, IEA based on TTR (Hsa)
- seld-1 (putative selenide, water dikinase): marker via orthology, IEA based on SEPHS2 (Hsa)
- sma-4 (Dwarfin sma-4;MH2 domain-containing protein): marker via orthology, IEA based on SMAD4 (Hsa)
- trxr-1 (Thioredoxin reductase 1;thioredoxin-disulfide reductase): marker via orthology, IEA based on TXNRD3 (Hsa)
- Y45G12C.3 (GST N-terminal domain-containing protein): implicated via orthology, IEA based on GSTP1 (Hsa)
- ZK697.8 (putative 5-hydroxyisourate hydrolase ZK697.8): marker via orthology, IEA based on TTR (Hsa)

Disease: colorectal adenoma
An intestinal benign neoplasm that has material basis in epithelial tissue of glandular origin and is located in colon and located in rectum.
Identifier: DOID:0050860
Parent terms: is a intestinal benign neoplasm; is a adenoma; is a Colorectal Neoplasms
